# Abnormal hair pattern

Organism: Homo sapiens
Source: Human Phenotype Ontology gene annotations
Further genes annotated only to more specific terms: 375

An abnormality of the distribution of hair growth.

Genes with this phenotype in their diseases (22):
- FRAS1 (Fraser extracellular matrix complex subunit 1): Fraser syndrome (ORPHA:2052, occasional)
- STXBP1 (syntaxin binding protein 1): 9q33.3q34.11 microdeletion syndrome (ORPHA:495818, occasional)
- FREM2 (FRAS1 related extracellular matrix 2): Fraser syndrome (ORPHA:2052, occasional)
- TWIST1 (twist family bHLH transcription factor 1): Saethre-Chotzen syndrome (ORPHA:794, occasional)
- RBM10 (RNA binding motif protein 10): TARP syndrome (ORPHA:2886, very rare)
- FREM1 (FRAS1 related extracellular matrix 1): Oculotrichoanal syndrome (ORPHA:2717, very frequent)
- EBP (EBP cholestenol delta-isomerase): X-linked dominant chondrodysplasia punctata (ORPHA:35173, occasional)
- TWIST2 (twist family bHLH transcription factor 2): Ablepharon macrostomia syndrome (ORPHA:920, occasional); Focal facial dermal dysplasia type III (ORPHA:1807, very frequent)
- ANKRD11 (ankyrin repeat domain 11): KBG syndrome (ORPHA:2332, frequent); 16q24.3 microdeletion syndrome (ORPHA:261250, occasional)
- FGFR2 (fibroblast growth factor receptor 2): Saethre-Chotzen syndrome (ORPHA:794, occasional)
- LMX1B (LIM homeobox transcription factor 1 beta): 9q33.3q34.11 microdeletion syndrome (ORPHA:495818, occasional)
- ARX (aristaless related homeobox): Corpus callosum agenesis-abnormal genitalia syndrome (ORPHA:2508, frequent)
- CD96 (CD96 molecule): C syndrome (ORPHA:1308, occasional)
- HPGD (15-hydroxyprostaglandin dehydrogenase): Pachydermoperiostosis (ORPHA:2796, occasional)
- PPP2R3C (protein phosphatase 2 regulatory subunit B''gamma): XY type gonadal dysgenesis-associated anomalies syndrome (ORPHA:1770, very frequent)
- UBR1 (ubiquitin protein ligase E3 component n-recognin 1): Johanson-Blizzard syndrome (ORPHA:2315, very frequent)
- FGFR3 (fibroblast growth factor receptor 3): Saethre-Chotzen syndrome (ORPHA:794, occasional)
- TMCO1 (transmembrane and coiled-coil domains 1): Cerebrofaciothoracic dysplasia (ORPHA:1394, frequent)
- SLCO2A1 (solute carrier organic anion transporter family member 2A1): Pachydermoperiostosis (ORPHA:2796, occasional)
- GRIP1 (glutamate receptor interacting protein 1): Fraser syndrome (ORPHA:2052, occasional)
- CUL4B (cullin 4B): X-linked intellectual disability, Cabezas type (ORPHA:85293, very frequent)
- SMARCA2 (SWI/SNF related BAF chromatin remodeling complex subunit ATPase 2): Nicolaides-Baraitser syndrome (ORPHA:3051, frequent)

Identifier: HP:0010720
Synonyms: Abnormal distribution of hair
Parent terms: is a Abnormal hair morphology
Child terms with annotated genes: Acquired abnormal hair pattern (49); Congenital abnormal hair pattern (344); Abnormal terminal:vellus ratio (1)
